Organism: Drosophila melanogaster
Source: Gene Ontology annotations
Aspect: molecular function
Evidence codes: ISM sequence model

Genes annotated directly (14):
- tRNA:Gly-GCC-1-1 (transfer RNA:Glycine-GCC 1-1): enables, ISM PMID:26673694
- tRNA:Gly-GCC-1-10 (transfer RNA:Glycine-GCC 1-10): enables, ISM PMID:26673694
- tRNA:Gly-GCC-1-11 (transfer RNA:Glycine-GCC 1-11): enables, ISM PMID:26673694
- tRNA:Gly-GCC-1-12 (transfer RNA:Glycine-GCC 1-12): enables, ISM PMID:26673694
- tRNA:Gly-GCC-1-13 (transfer RNA:Glycine-GCC 1-13): enables, ISM PMID:26673694
- tRNA:Gly-GCC-1-2 (transfer RNA:Glycine-GCC 1-2): enables, ISM PMID:26673694
- tRNA:Gly-GCC-1-3 (transfer RNA:Glycine-GCC 1-3): enables, ISM PMID:26673694
- tRNA:Gly-GCC-1-4 (transfer RNA:Glycine-GCC 1-4): enables, ISM PMID:26673694
- tRNA:Gly-GCC-1-5 (transfer RNA:Glycine-GCC 1-5): enables, ISM PMID:26673694
- tRNA:Gly-GCC-1-6 (transfer RNA:Glycine-GCC 1-6): enables, ISM PMID:26673694
- tRNA:Gly-GCC-1-7 (transfer RNA:Glycine-GCC 1-7): enables, ISM PMID:26673694
- tRNA:Gly-GCC-1-8 (transfer RNA:Glycine-GCC 1-8): enables, ISM PMID:26673694
- tRNA:Gly-GCC-1-9 (transfer RNA:Glycine-GCC 1-9): enables, ISM PMID:26673694
- tRNA:Gly-GCC-2-1 (transfer RNA:Glycine-GCC 2-1): enables, ISM PMID:26673694

GO term: GGC codon-amino acid adaptor activity
A triplet codon-amino acid adaptor activity that recognizes a GGC codon.
Identifier: GO:0033462
Parent terms: is a triplet codon-amino acid adaptor activity
